Organism: Rattus norvegicus
Source: Gene Ontology annotations
Aspect: biological process
Further genes annotated only to more specific terms: 327
Evidence codes: ISO sequence orthology

Genes annotated directly (1):
- Hes7 (hes family bHLH transcription factor 7): acts upstream of or within, ISO

GO term: rhythmic process
Any process pertinent to the generation and maintenance of rhythms in the physiology of an organism.
Identifier: GO:0048511
Parent terms: is a biological_process
Child terms with annotated genes: circadian rhythm (206); ultradian rhythm (1); ovulation cycle process (79); ovulation cycle (128)
